GO term: Malpighian tubule development
Species: Drosophila melanogaster
Database: Gene Ontology annotations
Description: The process whose specific outcome is the progression of the Malpighian tubule over time, from its formation to the mature structure. A Malpighian tubule is a fine, thin-walled excretory tubule in insects which leads into the posterior part of the gut.
Identifier: GO:0072002
Parent terms: is a animal organ development; is a renal tubule development
Child terms with annotated genes: Malpighian tubule morphogenesis (43); anterior Malpighian tubule development (12); posterior Malpighian tubule development (3); Malpighian tubule stellate cell differentiation (3); Malpighian tubule tip cell differentiation (9)
Aspect: biological process
Evidence codes: IMP mutant phenotype

Genes annotated directly (5):
- hth (homothorax): involved in, IMP PMID:23821438
- Ras85D (Ras oncogene at 85D): involved in, IMP PMID:20432470
- scrib (scribble): involved in, IMP PMID:19567473; IMP PMID:20432470
- baz (bazooka): involved in, IMP PMID:19567473
- sav (salvador): involved in, IMP PMID:20432470

Further genes annotated to more specific terms (59):
- crn (crooked neck)
- zip (zipper)
- fand (fandango)
- Kr (Kruppel)
- Pvr (PDGF- and VEGF-receptor related)
- Rho1 (Rho1)
- put (punt)
- rols (rolling pebbles)
- svp (seven up)
- hbs (hibris)
- ecd (ecdysoneless)
- pim (pimples)
- ase (asense)
- brk (brinker)
- Ubx (Ultrabithorax)
- barr (barren)
- byn (brachyenteron)
- ac (achaete)
- shn (schnurri)
- insc (inscuteable)
- EcR (Ecdysone receptor)
- cad (caudal)
- dpp (decapentaplegic)
- vkg (viking)
- crb (crumbs)
- rho (rhomboid)
- pbl (pebble)
- spi (spitz)
- SPARC (Secreted protein, acidic, cysteine-rich)
- sc (scute)
- thr (three rows)
- tio (tiptop)
- raw (raw)
- Doc1 (Dorsocross1)
- mbc (myoblast city)
- numb (numb)
- da (daughterless)
- sna (snail)
- cv-c (crossveinless c)
- tsh (teashirt)
- S (Star)
- Doc3 (Dorsocross3)
- fkh (fork head)
- rib (ribbon)
- Dad (Daughters against dpp)
- odd (odd skipped)
- wg (wingless)
- trh (trachealess)
- ct (cut)
- Pvf1 (PDGF- and VEGF-related factor 1)
- Doc2 (Dorsocross2)
- kkv (krotzkopf verkehrt)
- N (Notch)
- l(1)sc (lethal of scute)
- Egfr (Epidermal growth factor receptor)
- twi (twist)
- sog (short gastrulation)
- pnt (pointed)
- tkv (thickveins)
